Organism: Danio rerio
Source: Gene Ontology annotations
Aspect: biological process
Evidence codes: IBA biological aspect of ancestor; IGI genetic interaction; IMP mutant phenotype

Genes annotated directly (7):
- sigmar1 (sigma receptor chaperone 1): acts upstream of or within, IMP PMID:34681705 | involved in, IBA
- scfd1 (sec1 family domain containing 1): acts upstream of or within, IMP PMID:37887855
- wfs1b (Wolfram syndrome 1b (wolframin)): acts upstream of or within, IMP PMID:36527091
- mia3 (MIA SH3 domain ER export factor 3): acts upstream of or within, IGI with ZFIN:ZDB-GENO-220513-3 PMID:33439675; IMP PMID:33439675
- dgat2 (diacylglycerol O-acyltransferase 2): acts upstream of or within, IGI with ZFIN:ZDB-MRPHLNO-170719-1, ZFIN:ZDB-MRPHLNO-170719-2 PMID:28027591
- mia2 (MIA SH3 domain ER export factor 2): acts upstream of or within, IGI with ZFIN:ZDB-GENO-220513-3 PMID:33439675; IMP PMID:33439675
- trappc11 (trafficking protein particle complex subunit 11): acts upstream of or within, IGI with tm6sf2b, ZFIN:ZDB-GENO-111222-39 PMID:28027591

Further genes annotated to more specific terms (12):
ddrgk1 dnajb6b ficd herpud1 nck1a nck1b ptpn1 rnft2 syvn1 tmem259 ubxn2a ufl1

GO term: regulation of response to endoplasmic reticulum stress
Any process that modulates the frequency, rate or extent of response to endoplasmic reticulum stress.
Identifier: GO:1905897
Synonyms: regulation of cellular response to endoplasmic reticulum stress; regulation of ER stress response; regulation of response to ER stress
Parent terms: is a regulation of cellular response to stress
Regulates: regulates response to endoplasmic reticulum stress
Child terms with annotated genes: regulation of endoplasmic reticulum unfolded protein response (6); regulation of endoplasmic reticulum stress-induced intrinsic apoptotic signaling pathway (4); negative regulation of response to endoplasmic reticulum stress (9); regulation of ERAD pathway (4); positive regulation of response to endoplasmic reticulum stress (4)
